cytochrome complex assembly
Xenopus tropicalis, Gene Ontology annotations

The aggregation, arrangement and bonding together of a cytochrome complex. A cytochrome complex is a protein complex in which at least one of the proteins is a cytochrome, i.e. a heme-containing protein involved in catalysis of redox reactions.

Identifier: GO:0017004
Parent terms: is a protein-containing complex assembly
Child terms with annotated genes: respiratory chain complex IV assembly (15); respiratory chain complex III assembly (8)
Aspect: biological process
Evidence codes: IEA electronic annotation

Genes annotated directly (1):
- cox10 (cytochrome c oxidase assembly factor heme A:farnesyltransferase COX10): acts upstream of or within, IEA

Further genes annotated to more specific terms (23):
- pet100 (PET100 homolog)
- cox17 (cytochrome c oxidase copper chaperone COX17)
- uqcc3 (ubiquinol-cytochrome c reductase complex assembly factor 3)
- lyrm7 (LYR motif containing 7)
- sco1 (synthesis of cytochrome C oxidase 1)
- cox18 (cytochrome c oxidase assembly factor COX18)
- ttc19 (tetratricopeptide repeat domain 19)
- bcs1l (BCS1 homolog, ubiquinol-cytochrome c reductase complex chaperone)
- surf1 (SURF1, cytochrome c oxidase assembly factor)
- sco2 (synthesis of cytochrome C oxidase 2)
- cox16 (cytochrome c oxidase assembly factor COX16)
- coa5 (cytochrome c oxidase assembly factor 5)
- coa1 (cytochrome c oxidase assembly factor 1 homolog)
- coa7 (cytochrome c oxidase assembly factor 7)
- uqcc4 (ubiquinol-cytochrome c reductase complex assembly factor 4)
- cox19 (cytochrome c oxidase assembly factor COX19)
- cox20 (cytochrome c oxidase assembly factor COX20)
- smim20 (small integral membrane protein 20)
- uqcc1 (ubiquinol-cytochrome c reductase complex assembly factor 1)
- uqcc6 (ubiquinol-cytochrome c reductase complex assembly factor 6)
- uqcc2 (ubiquinol-cytochrome c reductase complex assembly factor 2)
- coa3 (cytochrome c oxidase assembly factor 3)
- coa6 (cytochrome c oxidase assembly factor 6)
